# CCDC73

Organism: Homo sapiens
Source: miEAA, NPInter mature

microRNAs (64):
- hsa-miR-106a-3p
- hsa-miR-1200
- hsa-miR-1233-3p
- hsa-miR-125a-3p
- hsa-miR-125b-1-3p
- hsa-miR-1264
- hsa-miR-129-1-3p
- hsa-miR-129-2-3p
- hsa-miR-130b-3p
- hsa-miR-154-3p
- hsa-miR-17-3p
- hsa-miR-18b-3p
- hsa-miR-20a-3p
- hsa-miR-20b-3p
- hsa-miR-21-3p
- hsa-miR-2116-3p
- hsa-miR-218-1-3p
- hsa-miR-22-3p
- hsa-miR-26a-2-3p
- hsa-miR-26b-3p
- hsa-miR-30a-3p
- hsa-miR-30b-3p
- hsa-miR-30c-1-3p
- hsa-miR-30d-3p
- hsa-miR-30e-3p
- hsa-miR-3140-3p
- hsa-miR-3143
- hsa-miR-3144-3p
- hsa-miR-323a-3p
- hsa-miR-340-3p
- hsa-miR-374a-3p
- hsa-miR-374b-3p
- hsa-miR-375-3p
- hsa-miR-376a-3p
- hsa-miR-376b-3p
- hsa-miR-4273
- hsa-miR-4282
- hsa-miR-4294
- hsa-miR-4319
- hsa-miR-4324
- hsa-miR-4328
- hsa-miR-487a-3p
- hsa-miR-491-3p
- hsa-miR-494-3p
- hsa-miR-519d-3p
- hsa-miR-520g-3p
- hsa-miR-520h
- hsa-miR-543
- hsa-miR-544b
- hsa-miR-548c-3p
- hsa-miR-548d-3p
- hsa-miR-548h-5p
- hsa-miR-548i
- hsa-miR-548j-5p
- hsa-miR-548w
- hsa-miR-548x-3p
- hsa-miR-551b-3p
- hsa-miR-570-3p
- hsa-miR-590-3p
- hsa-miR-627-5p
- hsa-miR-628-3p
- hsa-miR-875-3p
- hsa-miR-924
- hsa-miR-93-3p
